# response to nitric oxide

Organism: Drosophila melanogaster
Source: Gene Ontology annotations
Aspect: biological process
Evidence codes: IDA direct assay; IMP mutant phenotype

Any process that results in a change in state or activity of a cell or an organism (in terms of movement, secretion, enzyme production, gene expression, etc.) as a result of a nitric oxide stimulus.

Genes annotated directly (1):
- CanA1 (Calcineurin A1): involved in, IDA PMID:18060786; IMP PMID:35663981

Further genes annotated to more specific terms (4):
mir-310, mir-311, mir-312, mir-313

Identifier: GO:0071731
Parent terms: is a response to nitrogen compound; is a response to oxygen-containing compound
Child terms with annotated genes: cellular response to nitric oxide (4)
